Transcription factor: PHOX2A (paired like homeobox 2A)
Species: Homo sapiens
Database: TFLink, small-scale evidence

Targets (2):
- TLX2 (T cell leukemia homeobox 2): inferred by curator [TRRUST]; PMID 20044949, 29087512
- DBH (dopamine beta-hydroxylase): inferred by curator [TRRUST]; PMID 29087512, 11034547, 16280598
